Disease: Down syndrome
Species: Rattus norvegicus
Database: Alliance of Genome Resources disease annotations
Description: A chromosomal duplication syndrome that is characterized by flat-looking facial features and weak muscle tone (hypotonia) in infancy and is caused by trisomy of all or a critical portion of chromosome 21 and is associated with intellectual disability.
Identifier: DOID:14250
Synonyms: 47,XX,+21; 47,XY,+21; complete trisomy 21 syndrome; Down's syndrome; Down's syndrome - trisomy 21; Downs syndrome
Parent terms: is a intellectual disability; is a Trisomy; is a Multiple Abnormalities
Child terms with annotated genes: transient myeloproliferative syndrome (1); myeloid leukemia associated with Down Syndrome (1)
Evidence codes: IEA electronic annotation; IEP expression pattern

Associated genes (54):
- Igfbp3 (insulin-like growth factor binding protein 3): marker via orthology, IEA based on IGFBP3 (Hsa)
- Dop1a (DOP1 leucine zipper like protein A): implicated via orthology, IEA based on pad-1 (Cel)
- Tuba1a (tubulin, alpha 1A): marker via orthology, IEA based on TUBA1A (Hsa)
- Cbs (cystathionine beta synthase): implicated via orthology, IEA based on CYS4 (Sce)
- Fxr2 (FMR1 autosomal homolog 2): implicated via orthology, IEA based on Fmr1 (Dme)
- Meis3 (Meis homeobox 3): implicated via orthology, IEA based on CUP9 (Sce)
- Ctss (cathepsin S): marker via orthology, IEA based on CTSS (Hsa)
- Rcan2 (regulator of calcineurin 2): implicated via orthology, IEA based on rcan-1 (Cel), sra (Dme)
- Itsn1 (intersectin 1): implicated via orthology, IEA based on Dap160 (Dme)
- Brip1 (BRCA1 interacting DNA helicase 1): marker via orthology, IEA based on BRIP1 (Hsa)
- Mthfr (methylenetetrahydrofolate reductase): implicated via orthology, IEA based on MTHFR (Hsa)
- Fabp3 (fatty acid binding protein 3): marker via orthology, IEA based on FABP3 (Hsa)
- Fxr1 (FMR1 autosomal homolog 1): implicated via orthology, IEA based on Fmr1 (Dme)
- Dyrk1a (dual specificity tyrosine phosphorylation regulated kinase 1A): implicated via orthology, IEA based on DYRK1A (Hsa), Dyrk1a (Mmu), mbk-1 (Cel), mnb (Dme) | marker via orthology, IEA based on DYRK1A (Hsa)
- Dscaml1 (DS cell adhesion molecule-like 1): implicated via orthology, IEA based on Dscam1 (Dme)
- Dscam (DS cell adhesion molecule): implicated via orthology, IEA based on Dscam1 (Dme)
- Gdi2 (GDP dissociation inhibitor 2): marker via orthology, IEA based on GDI2 (Hsa)
- Mthfd1 (methylenetetrahydrofolate dehydrogenase, cyclohydrolase and formyltetrahydrofolate synthetase 1): implicated via orthology, IEA based on MTHFD1 (Hsa) | marker via orthology, IEA based on MTHFD1 (Hsa)
- Ercc2 (ERCC excision repair 2, TFIIH core complex helicase subunit): marker via orthology, IEA based on ERCC2 (Hsa)
- Pcnt (pericentrin): marker via orthology, IEA based on PCNT (Hsa)
- Gart (phosphoribosylglycinamide formyltransferase, phosphoribosylglycinamide synthetase, phosphoribosylaminoimidazole synthetase): marker via orthology, IEA based on GART (Hsa)
- Tgif2 (TGFB-induced factor homeobox 2): implicated via orthology, IEA based on CUP9 (Sce)
- Ercc3 (ERCC excision repair 3, TFIIH core complex helicase subunit): marker via orthology, IEA based on ERCC3 (Hsa)
- Mmp9 (matrix metallopeptidase 9): implicated via orthology, IEA based on MMP9 (Hsa)
- Tgif1 (TGFB-induced factor homeobox 1): implicated via orthology, IEA based on CUP9 (Sce)
- Actr1a (actin related protein 1A): marker via orthology, IEA based on ACTR1A (Hsa)
- Rcan1 (regulator of calcineurin 1): implicated via orthology, IEA based on RCAN1 (Hsa), rcan-1 (Cel), sra (Dme)
- Sod1 (superoxide dismutase 1): implicated via orthology, IEA based on SOD1 (Hsa)
- Hnmt (histamine N-methyltransferase): marker via orthology, IEA based on HNMT (Hsa)
- Synj2 (synaptojanin 2): implicated via orthology, IEA based on Synj (Dme), unc-26 (Cel)
- Rplp0 (ribosomal protein lateral stalk subunit P0): marker, IEP PMID:25261685
- Hspd1 (heat shock protein family D (Hsp60) member 1): marker via orthology, IEA based on HSPD1 (Hsa)
- Itsn2 (intersectin 2): implicated via orthology, IEA based on Dap160 (Dme)
- Dcc (DCC netrin 1 receptor): implicated via orthology, IEA based on fra (Dme)
- Snap25 (synaptosome associated protein 25): implicated via orthology, IEA based on SNAP25 (Hsa)
- Srsf4 (serine and arginine rich splicing factor 4): marker via orthology, IEA based on SRSF4 (Hsa)
- Meis1 (Meis homeobox 1): implicated via orthology, IEA based on CUP9 (Sce)
- Synj1 (synaptojanin 1): implicated via orthology, IEA based on Synj (Dme), unc-26 (Cel)
- Bnip1 (BCL2 interacting protein 1): marker via orthology, IEA based on BNIP1 (Hsa)
- Fmr1 (fragile X messenger ribonucleoprotein 1): implicated via orthology, IEA based on Fmr1 (Dme)
- Rcan3 (regulator of calcineurin 3): implicated via orthology, IEA based on rcan-1 (Cel), sra (Dme)
- Meis2 (Meis homeobox 2): implicated via orthology, IEA based on CUP9 (Sce)
- Hspd1l1 (heat shock protein family D (Hsp60) member 1 like 1): marker via orthology, IEA based on HSPD1 (Hsa)
- Dop1b (DOP1 leucine zipper like protein B): implicated via orthology, IEA based on pad-1 (Cel)
- Dbn1 (drebrin 1): marker via orthology, IEA based on DBN1 (Hsa)
- Arpc4 (actin related protein 2/3 complex, subunit 4): marker via orthology, IEA based on ARPC4 (Hsa)
- Neo1 (neogenin 1): implicated via orthology, IEA based on fra (Dme)
- Dyrk1b (dual specificity tyrosine phosphorylation regulated kinase 1B): implicated via orthology, IEA based on mbk-1 (Cel), mnb (Dme)
- Reln (reelin): marker via orthology, IEA based on RELN (Hsa)
- Dyrk2 (dual specificity tyrosine phosphorylation regulated kinase 2): implicated via orthology, IEA based on mbk-2 (Cel)
- Napb (NSF attachment protein beta): marker via orthology, IEA based on NAPB (Hsa)
- Pofut2 (protein O-fucosyltransferase 2): implicated via orthology, IEA based on pad-2 (Cel)
- Dyrk3 (dual specificity tyrosine phosphorylation regulated kinase 3): implicated via orthology, IEA based on mbk-2 (Cel)
- Timp1 (TIMP metallopeptidase inhibitor 1): marker via orthology, IEA based on TIMP1 (Hsa)

Further genes annotated to more specific terms (1):
Gata1
